ECM-receptor interaction
Mus musculus, miEAA, KEGG mature

microRNAs (125):
mmu-miR-677-5p, mmu-miR-761, mmu-miR-1907, mmu-miR-223-3p, mmu-miR-362-5p, mmu-miR-409-5p, mmu-miR-181b-5p, mmu-miR-466i-5p, mmu-miR-541-5p, mmu-miR-1960, mmu-miR-466k, mmu-miR-706, mmu-miR-181d-5p, mmu-miR-669o-3p, mmu-miR-743a-3p, mmu-miR-6365, mmu-miR-1954, mmu-miR-19b-3p, mmu-miR-29b-1-5p, mmu-miR-1968-5p, mmu-miR-206-3p, mmu-miR-1190, mmu-miR-343, mmu-miR-297a-5p, mmu-miR-3059-5p,
mmu-miR-181a-5p, mmu-miR-5119, mmu-let-7e-5p, mmu-miR-148a-3p, mmu-miR-669a-3-3p, mmu-miR-5098, mmu-miR-1898, mmu-miR-467f, mmu-miR-212-5p, mmu-miR-3074-1-3p, mmu-miR-26a-5p, mmu-miR-203-3p, mmu-miR-3108-5p, mmu-miR-320-3p, mmu-miR-466d-5p, mmu-miR-882, mmu-miR-877-5p, mmu-miR-488-3p, mmu-miR-466j, mmu-miR-666-3p, mmu-let-7i-5p, mmu-miR-758-3p, mmu-miR-669m-5p, mmu-miR-329-3p, mmu-miR-29b-3p,
mmu-miR-466f, mmu-miR-195a-5p, mmu-miR-201-5p, mmu-miR-497a-5p, mmu-miR-1906, mmu-miR-3473c, mmu-miR-148b-3p, mmu-miR-1843b-5p, mmu-miR-27a-3p, mmu-miR-200c-3p, mmu-miR-466f-3p, mmu-miR-149-5p, mmu-miR-362-3p, mmu-miR-1894-5p, mmu-miR-5127, mmu-miR-425-5p, mmu-miR-214-3p, mmu-miR-466m-5p, mmu-miR-5110, mmu-miR-34b-5p, mmu-miR-340-5p, mmu-miR-802-5p, mmu-miR-1902, mmu-miR-337-3p, mmu-miR-150-5p,
mmu-miR-181c-5p, mmu-miR-466q, mmu-miR-1934-5p, mmu-miR-669c-3p, mmu-miR-99a-5p, mmu-miR-466n-5p, mmu-miR-7073-3p, mmu-miR-1897-5p, mmu-miR-543-3p, mmu-miR-15b-5p, mmu-miR-100-5p, mmu-miR-3057-5p, mmu-miR-99b-5p, mmu-miR-322-5p, mmu-miR-152-3p, mmu-miR-140-3p, mmu-miR-466h-5p, mmu-miR-5106, mmu-miR-883a-5p, mmu-miR-709, mmu-miR-3473a, mmu-miR-7b-5p, mmu-miR-338-5p, mmu-miR-301b-3p, mmu-miR-24-3p,
mmu-miR-124-3p, mmu-let-7b-5p, mmu-miR-377-3p, mmu-miR-185-5p, mmu-miR-5120, mmu-miR-9-5p, mmu-miR-29a-3p, mmu-miR-1b-3p, mmu-miR-129-5p, mmu-miR-126a-3p, mmu-miR-16-5p, mmu-miR-136-5p, mmu-miR-1949, mmu-miR-324-3p, mmu-miR-30e-5p, mmu-miR-1a-3p, mmu-miR-15a-5p, mmu-miR-3065-5p, mmu-miR-544-5p, mmu-miR-1892, mmu-miR-17-5p, mmu-miR-470-5p, mmu-miR-466l-5p, mmu-miR-669a-3p, mmu-miR-743b-3p
